# oxygen binding (GO:0019825)

Organism: Mus musculus
Source: miEAA, GO Annotations indirect mature

microRNAs (11):
- mmu-miR-1192
- mmu-miR-1195
- mmu-miR-122-5p
- mmu-miR-21a-5p
- mmu-miR-3065-5p
- mmu-miR-3082-5p
- mmu-miR-3089-5p
- mmu-miR-495-3p
- mmu-miR-668-3p
- mmu-miR-713
- mmu-miR-759
